ZNF417 (zinc finger protein 417)
Homo sapiens, ChEA3 tissue library, colon

Content: genes co-expressed with the factor in samples of this tissue

Co-expressed genes (300):
ZNF808, ZNF141, STX17, BAZ2B, HMBOX1, ZNF701, ATAD2B, ZNF292, EPC1, SCAPER, ZNF814, PTPN4, SNAPC3, DIAPH2, GPATCH2L, ZNF780B, ZNF91, TIMM23B, RP11-1023L17.1, NOTCH2NLA, NCOR1, NAALADL2, RP11-252A24.2, PHC3, ZNF254,
AK9, INO80D, ARHGEF38, NHLRC2, ANKRD26, USP6NL, POLK, ZNF460, ZNF28, MBD5, ZNF573, GPATCH2, SPICE1, CNOT2, BMS1P1, MRE11, LCORL, RICTOR, POLR1HASP, MYO9A, ZNF845, PDS5B, PBRM1, TSGA10, MON2,
SMG1P1, SHPRH, TBCK, VPS13B, PLEKHM3, GOLGB1, TTC21B, SLC25A51, ZNF611, ZC3H6, ZNF283, DCUN1D1, CDKAL1, FRG1HP, METTL15, ZNF525, SMG1, XRN1, GANC, ADAT1, ZNF841, KMT2C, ZNF969P, ARID2, DCAF10,
DPP8, LRIG2, ZNF649, ZNF852, PHIP, CHD9, ZNF776, ZFC3H1, RP11-33B1.1, PCLO, DET1, SUGT1, MRPS31P5, ZNF717, BRWD1, FGD4, ZNF790, PRELID2, BIRC6, PLA2R1, ANK3, KIF27, ALG11, ARID1B, NSUN3,
CENPC, TRNT1, ZNF462, RABGAP1L, DLEU1, RP11-504P24.3, MCTP2, KRABD5, NDUFS1, ZNF407, SMIM8, CWF19L2, BLTP1, SBF2, USF3, STAU2, SDCCAG8, TNRC6B, PFN1P2, ZNF605, DIS3L2, UBN2, DOP1A, TPM3P9, ZNF718,
ZNF321P, ATRX, PRR14L, MTR, RASEF, ZNF81, SAMD12, ZSCAN12, ZNF765, ZNG1C, SPG11, TMEM161B, SMAD2, ATP7A, MLYCD, SYNE2, VPS13C, TRPM7, DPY19L2P2, SMG1P5, ZNF19, EXPH5, DGKH, ZNF518A, ZNF782,
NF1, LINC01347, RBM41, ZNF148, PHF3, LRRTM2, RRN3P3, ALMS1, HEMK2, PEX1, PATJ, AKAP13, CH17-472G23.4, ARL17B, ZFAT, TTC23, NBEAL1, MTERF1, ULK4, ZNF587B, N4BP2L2, AC093642.5, ZNF451, HAUS3, QTMAN,
CCDC91, USP45, SAR1B, SMG1P3, CREB1, FAM135A, TMEM260, RP11-449H3.3, ZNF736, PIBF1, ZNF586, SLC60A2, PARG, RC3H1, TTC14, DIP2C-AS1, TAOK1, PGGT1B, SLC44A3-AS1, ZFYVE16, AHI1, ZNF264, GTF2H2C, KDM4C, ZNF252P,
DYNC2I1, PCBD2, SACK1B, SRFBP1, TTLL5, ZNF846, ZNF708, ELF2, FBXO38, ZNF23, HELZ, ZNF345, RBM15, FSIP2, CDKL1, ZNF721, ZNF552, FERRY3, TSEN2, ZMYM6, ARAP2, ZNF654, FRYL, ST7L, ANKRD44,
SPECC1L-ADORA2A, PDXDC2P, POLR2J3, SUZ12P1, AKAP9, ANKRD17, CACNB2, BPTF, MAPKAPK5, MYSM1, BROX, LCOR, JRKL, CCDC90B, RP11-308D16.2, CNOT4, SNX13, MDM4, CTC-527H23.1, SLC10A5, MGA, L3HYPDH, WRN, FSD1L, SLC71A3P,
USP34, SNX18P3, ORC2, LINS1, DMXL2, PPIP5K2, VPS13A, UGGT2, PHF20L1, DNAJC24, DMXL1, ARID4B, ATF7IP, CPLANE1, MMACHC, ASH1L, CASP8AP2, ACTR3C, RNF169, RP11-526A4.1, HERC4, REV3L, STXBP4, CTTNBP2NL, ZNF875,
GCC2, LRBA, DPY19L4, TUT4, USP3, ANKRD36B, TBC1D5, COBLL1, ZNF280D, FMN1, CDH8, DNM1P51, RSRC1, PEX13, ZKSCAN7, YAF2, ROCK1, DNAAF4, SPDYE5, GTF2IP12, ARMH4, GK5, TCF12, LRCH3, LTN1
